Relations of Homo sapiens RABIF in MSigDB transcription factor motif sets, through Pathway Commons

RABIF has its expression controlled by NRF1; TFDP1.